Organism: Homo sapiens
Source: Alliance of Genome Resources disease annotations
Evidence codes: IAGP association of genotype and phenotype

Associated genes (1):
- LRRK1 (leucine rich repeat kinase 1): implicated, IAGP

Disease: osteosclerotic metaphyseal dysplasia
A metaphyseal dysplasia that is characterized by distinctive radiographic changes, including osteosclerosis localized predominantly to the metaphyses of the long bones and that has material basis in homozygous mutation in the LRRK1 gene on chromosome 15q26.
Identifier: DOID:0081111
Synonyms: LRRK1-RELATED CONDITION; OSMD
Parent terms: is a autosomal recessive disease; is a metaphyseal dysplasia; is a osteosclerosis; is a Muscle Hypotonia; is a Developmental Disabilities
